Organism: Mus musculus
Source: MSigDB 2026.2.Mm, GO biological process

Members (9):
Cd24a Fbxo38 Hspd1 Klhl22 Mr1 Prkaa1 Slc22a13 Ufl1 Ywhag

Set: GOBP_POSITIVE_REGULATION_OF_T_CELL_MEDIATED_IMMUNE_RESPONSE_TO_TUMOR_CELL
positive regulation of T cell mediated immune response to tumor cell
Exact source: GO:0002842
